Organism: Homo sapiens
Source: miEAA, NPInter mature

microRNAs (20):
hsa-miR-635, hsa-miR-561-3p, hsa-miR-582-3p, hsa-miR-19b-1-5p, hsa-miR-2052, hsa-miR-548d-3p, hsa-miR-890, hsa-miR-548x-3p, hsa-miR-3133, hsa-miR-3189-3p, hsa-miR-656-3p, hsa-miR-186-3p, hsa-miR-629-3p, hsa-miR-193b-3p, hsa-miR-19b-2-5p, hsa-miR-553, hsa-miR-664a-3p, hsa-miR-155-3p, hsa-miR-19a-3p, hsa-miR-548c-3p

microRNA set: DCK
